Organism: Homo sapiens
Source: Harmonizome dataset Pathway Commons Protein-Protein Interactions
Set type: interacting protein
Association: protein-protein associations from low-throughput or high-throughput protein-protein interaction data
Measurement: association by data aggregation

Genes (672):
ACIN1 ACLY ACOT9 AFF1 AFF4 AGBL1 AHCTF1 AHCYL1 AHCYL2 AHNAK AIFM1 AIMP1 AIMP2 AKAP1 AKAP8 ALYREF ANAPC1 ANAPC2 ANAPC5 ANXA2 AP3M1 API5 ARHGEF10 ASPH ATAD3A
ATP5F1C ATP5F1D ATP5PB ATP5PD ATP5PO AUH BAG2 BCAS2 BCR BOP1 BRCA1 BUD23 BUD31 BYSL C11orf58 C19orf53 C1QBP CAPRIN1 CAVIN1 CAVIN3 CCAR1 CCDC86 CCDC88C CCNC CCNH
CCNT1 CCNT2 CCT2 CCT3 CCT4 CCT5 CCT6A CCT7 CCT8 CDC23 CDC42 CDC5L CDK19 CDK2AP1 CDK7 CDK8 CDK9 CELF1 CHCHD1 CHD3 CHD9 CHLSN CIRBP CKAP4 CKAP5
CMSS1 COL17A1 COLGALT1 CPSF1 CPSF2 CPSF6 CPSF7 CPT1A CRTAP CRYBG1 CSDE1 CSNK2A1 CSNK2A2 CSNK2B CSTF2 CSTF3 CTNND1 CUL4B CUL5 DAP3 DARS1 DARS2 DAZAP1 DCD DCUN1D1
DDB1 DDOST DDRGK1 DDX1 DDX17 DDX18 DDX20 DDX21 DDX23 DDX27 DDX31 DDX39B DDX3X DDX46 DDX47 DDX5 DDX50 DDX52 DDX54 DDX56 DDX6 DHX15 DHX16 DHX9 DICER1
DIMT1 DIS3 DKC1 DMWD DNAJA1 DNALI1 DNM2 DPY30 DRG1 EAF1 EAF2 EEF1A1 EEF1B2 EEF1D EEF1E1 EEF1G EFTUD2 EHHADH EIF2S1 EIF2S2 EIF2S3 EIF3A EIF3B EIF3C EIF3D
EIF3E EIF3F EIF3G EIF3H EIF3I EIF3K EIF3L EIF3M EIF4A1 EIF4B EIF4G1 EIF4H ELAVL1 ELL ELL2 EMG1 EPB41L1 EPRS1 ERCC1 ERCC2 ERCC3 ERCC4 ERCC5 ERCC6 ERCC8
ERH ESF1 EWSR1 EXOC4 EXOSC4 EXOSC5 EXOSC6 FAM120A FAR1 FASTKD2 FBL FGFBP1 FIP1L1 FMR1 FUBP1 FUBP3 FUS FXR1 G3BP1 G3BP2 GCN1 GEMIN5 GNL3 GPN1 GPN3
GRWD1 GTF2H1 GTF2H2 GTF2H3 GTF2H4 GTF2I GTF3C1 GTPBP10 GVINP1 H1-1 H1-10 H1-2 H1-3 H1-4 H1-5 H4C6 HACD3 HADHA HADHB HAUS7 HCFC1 HDAC6 HDLBP HEXIM1 HMGB2
HNRNPA0 HNRNPA1 HNRNPA2B1 HNRNPA3 HNRNPAB HNRNPC HNRNPD HNRNPDL HNRNPF HNRNPH1 HNRNPH3 HNRNPK HNRNPL HNRNPM HNRNPR HNRNPU HNRNPUL2 HSD17B4 HSPA1B HSPA1L HSPA8 HSPA9 HSPD1 HTATSF1 IARS1
IFI16 IGF2BP2 IGF2BP3 ILF2 ILF3 IMP3 IMPDH2 IPO4 IQGAP1 IWS1 KANSL3 KARS1 KCTD12 KDM4A KHDRBS1 KHSRP KPNA2 KPNA4 KPNB1 LAD1 LARP1 LARP4 LARS1 LDHA LDHB
LIN7C LMNA LRPPRC LRRC59 LSG1 LSM2 LSM3 LSM6 LSM7 LUC7L3 MAP4 MARCKS MARK2 MARS1 MATR3 MCM3 MCM5 ME2 MED1 MED10 MED11 MED12 MED13 MED13L MED14
MED15 MED16 MED17 MED18 MED19 MED20 MED21 MED22 MED23 MED24 MED25 MED26 MED27 MED28 MED29 MED30 MED31 MED4 MED6 MED7 MED8 MED9 METTL3 MGME1 MICU1
MNAT1 MOGS MPG MRM1 MRPL11 MRPL12 MRPL40 MRPL48 MRPL9 MRPS11 MRPS14 MRPS16 MRPS18B MRPS18C MRPS2 MRPS23 MRPS27 MRPS28 MRPS31 MRPS34 MRPS35 MRPS7 MRPS9 MSH2 MTDH
MTFMT MTHFD1 MTREX MYBBP1A MYCBP2 NAA38 NAF1 NARS2 NAT10 NCAPD3 NELFE NHP2 NOA1 NOC3L NOC4L NOL8 NOLC1 NONO NOP10 NOP14 NOP16 NOP53 NOP56 NOP58 NOP9
NPM1 NRF1 NSUN2 NUCLEOLIN NUDT21 NUMA1 NUSAP1 P3H1 P4HB PABIR2 PABPC1 PABPN1 PARP1 PCBP1 PCBP2 PCNA PES1 PHF5A PHLPP1 PHLPP2 PKP3 PLEC PLK1 PLRG1 PNN
PNO1 PNPLA6 POLD1 POLD3 POLDIP3 POLR1A POLR1C POLR1G POLR2A POLR2B POLR2C POLR2D POLR2E POLR2F POLR2G POLR2H POLR2J POLR2K POLR2L POLR3C POP1 PPIB PPIG PPIL4 PPP1CA
PPP1R10 PPP1R9A PPP1R9B PRKDC PRMT1 PRP4K PRPF19 PRPF3 PRPF31 PRPF4 PRPF6 PRPF8 PRRC2C PSME3 PSPC1 PTBP1 PTCD3 PTRH2 PUF60 PUS1 PYCR3 QARS RAD51 RAD51AP1 RANBP2
RANGAP1 RARS1 RARS2 RBBP4 RBM14 RBM15 RBM17 RBM19 RBM26 RBM27 RBM3 RBM39 RBM42 RBMX RECQL RECQL5 RFC2 RNPS1 RPAP2 RPL10 RPL15 RPL17 RPL18 RPL19 RPL21
RPL22 RPL23 RPL23A RPL24 RPL26 RPL26L1 RPL27 RPL27A RPL3 RPL31 RPL32 RPL35 RPL36A RPL38 RPL4 RPL5 RPL6 RPL7 RPL7A RPL8 RPLP1 RPLP2 RPN1 RPP38 RPS10
RPS11 RPS12 RPS13 RPS14 RPS15 RPS15A RPS17 RPS18 RPS2 RPS23 RPS24 RPS25 RPS26 RPS27 RPS28 RPS29 RPS3 RPS3A RPS4X RPS6 RPS7 RPS8 RPS9 RPSA RRP12
RRS1 RSL1D1 RTCA RTCB RTRAF RUVBL1 S100A10 SAFB2 SART1 SEPTIN2 SEPTIN9 SERBP1 SET SF3A1 SF3A2 SF3A3 SF3B1 SF3B2 SF3B3 SF3B4 SF3B5 SFPQ SGPL1 SHMT2 SHQ1
SLC1A3 SLC25A3 SLC3A2 SLIRP SLTM SMC4 SMN2 SND1 SNRNP200 SNRNP70 SNRPA1 SNRPB2 SNRPC SNRPD1 SNRPD2 SNRPD3 SNRPE SNU13 SOX15 SREK1 SRP14 SRP9 SRPRA SRPRB SRSF1
SRSF11 SRSF2 SRSF3 SRSF4 SRSF5 SRSF6 SRSF7 SSB STK11 STRAP SUB1 SUPT5H SUPT6H SYNCRIP SYNE1 TAF1 TAF10 TAF15 TAF2 TAF4 TAF4B TAF5 TAF6 TAF7 TARBP1
TARDBP TBCD TCEA1 TCOF1 TCP1 TECR TFAM TFB2M THBS1 THRAP3 TIAL1 TJP1 TMEM109 TMEM214 TMLHE TMPO TOP1 TOX4 TP53 TRIM25 TRIM28 TRIM29 TRMT11 TRMT112 TRMT6
TRMT61A TSLIG3B TSR1 TTN TUBA4A TUBB TUFM U2AF1 U2AF2 U2SURP UBA52 UBB UBC UBR5 UBTF UFL1 USP1 USP10 USP12 USP39 USP7 UTP14A UTP3 WDR20 WDR48
WDR70 WRN XAB2 XRCC5 XRCC6 XRN2 YARS2 YLPM1 YTHDF3 ZBTB2 ZBTB33 ZBTB9 ZC3H11A ZC3H15 ZC3H4 ZC3HAV1 ZCCHC10 ZCCHC3 ZFP91 ZFR ZNF281 ZNF639

Gene list: POLR2I
polymerase (RNA) II (DNA directed) polypeptide I, 14.5kDa. This gene encodes a subunit of RNA polymerase II, the polymerase responsible for synthesizing messenger RNA in eukaryotes. This subunit, in combination with two other polymerase subunits, forms the DNA binding domain of the polymerase, a groove in which the DNA template is transcribed into RNA. The product of this gene has two zinc finger motifs with conserved cysteines and the subunit does possess zinc binding activity. [provided by RefSeq, Jul 2008] (NCBI Entrez Gene Database, 5438)
Link: http://www.ncbi.nlm.nih.gov/gene/5438
